Organism: Rattus norvegicus
Source: miEAA, GO Annotations indirect mature

microRNAs (1):
rno-miR-290

microRNA set: actin filament debranching (GO:0071846)
